Organism: Homo sapiens
Source: DoRothEA
Confidence scale: A (highest, curated) to E (lowest, predicted from motifs or co-expression)

Confidence B, negative mode of regulation (1):
HMOX1

Confidence B, positive mode of regulation (29):
- AFG3L1P (AFG3 like matrix AAA peptidase subunit 1, pseudogene)
- ALDOA (aldolase, fructose-bisphosphate A)
- ASAP1 (ArfGAP with SH3 domain, ankyrin repeat and PH domain 1)
- BICDL1 (BICD family like cargo adaptor 1)
- CDK6 (cyclin dependent kinase 6)
- CLIP4 (CAP-Gly domain containing linker protein family member 4)
- DPH6 (diphthamine biosynthesis 6)
- GCLC (glutamate-cysteine ligase catalytic subunit)
- IFRD1 (interferon related developmental regulator 1)
- KCTD20 (potassium channel tetramerization domain containing 20)
- LBR (lamin B receptor)
- MAFG (MAF bZIP transcription factor G)
- MAPT (microtubule associated protein tau)
- ME1 (malic enzyme 1)
- MSANTD3 (Myb/SANT DNA binding domain containing 3)
- NQO2 (N-ribosyldihydronicotinamide:quinone dehydrogenase 2)
- PHLDA2 (pleckstrin homology like domain family A member 2)
- PIK3CD (phosphatidylinositol-4,5-bisphosphate 3-kinase catalytic subunit delta)
- PSAP (prosaposin)
- RFFL (ring finger and FYVE like domain containing E3 ubiquitin protein ligase)
- SLC48A1 (solute carrier family 48 member 1)
- SLC7A11 (solute carrier family 7 member 11)
- SLX4IP (SLX4 interacting protein)
- SMARCA4 (SWI/SNF related BAF chromatin remodeling complex subunit ATPase 4)
- SQSTM1 (sequestosome 1)
- SSC4D (scavenger receptor cysteine rich family member with 4 domains)
- SYNJ2 (synaptojanin 2)
- TNFAIP2 (TNF alpha induced protein 2)
- TRIM56 (tripartite motif containing 56)

Transcription factor: BACH1 (BTB domain and CNC homolog 1)
